Gene set: Autosomal recessive hyper IgE syndrome
Species: Homo sapiens
Database: Enrichr library Rare Diseases GeneRIF ARCHS4 Predictions
Set type: genes associated with a disease
Resource: https://www.ncbi.nlm.nih.gov/gene/about-generif

Genes (200):
ABCA7, AC013264.1, ACAP1, ADAM8, ADCY7, ADGRE2, ADGRE5, AKAP13, AKNA, ALOX5, ANKRD44, AOAH, APBB1IP, APOL6, ARAP1, ARHGAP25, ARHGAP27, ARHGAP30, ARHGAP4, ARHGAP45, ARHGAP9, ARHGEF1, ARRB2, ATG16L2, ATM,
BIN2, BTN3A1, BTN3A3, CARD11, CCDC88B, CCDC88C, CD48, CD53, CDC42SE1, CFLAR, CFP, CIITA, CLEC7A, CORO1A, CR1, CSF2RB, CSK, CTB-133G6.1, CTSS, CYLD, CYTH1, CYTH4, DENND1C, DENND3, DENND4B,
DOCK11, DOCK2, DOCK8, DOK3, DPEP2, EHBP1L1, ELF4, ETS1, EVI2B, FGD2, FGD3, FGL2, FGR, FMNL1, FNBP1, FPR2, FYB1, GLT1D1, GMIP, GPSM3, GRK2, GVINP1, HCK, HCLS1, HLA-A,
HLA-B, HLA-E, ICAM3, IKZF1, IKZF3, IL16, IL17RA, IL6R, INPP5D, IRF1, ITGAL, ITGAX, JAK3, JAML, KDM2A, KLF13, LAPTM5, LCP1, LCP2, LILRA1, LRCH4, LRRK2, LSP1, LY75, LYN,
LYST, MAP3K3, MBNL1, MCL1, MEFV, MNDA, MOB3A, MPEG1, MX2, MXD1, MYO1F, MYO1G, MYO9B, NADK, NBEAL2, NCF1, NCF1B, NCF2, NCKAP1L, NFAM1, NIBAN1, NLRC5, NLRP1, NOD2, P2RY13,
PARP14, PARVG, PIK3CD, PIK3CG, PIK3R5, PLCB2, PLXNC1, PPP1R18, PREX1, PRKCD, PSD4, PSTPIP1, PTAFR, PTK2B, PTPN6, PTPRC, RASAL3, RASGRP2, RASSF2, RASSF5, RBL2, RESF1, RIN3, RIPOR2, RNF149,
RNF213, RPS6KA1, RUNX3, SASH3, SELPLG, SIPA1, SIRPB1, SIRPB2, SLC12A6, SMAP2, SMCHD1, SORL1, SP100, SP110, SP140, SPN, SSH2, STAT5B, STAT6, STK10, STK4, SUN2, SYNE3, TAGAP, TAP1,
TCIRG1, TEP1, TFEB, THEMIS2, TLN1, TLR1, TLR6, TLR8, TMC6, TMC8, TMEM154, TMEM71, TNFRSF10C, TNFRSF14, TRANK1, TRIM22, TXNIP, UNC13D, VASP, VNN2, VSIR, WAS, WIPF1, XPO6, ZDHHC18
